# Neutrophil, Fetal liver

Organism: Mus musculus
Source: CellMarker 2.0
Tissue: Fetal liver
Condition: normal

Marker genes (3):
- Ly6g (lymphocyte antigen 6 family member G): experiment (PMID 32690901)
- S100a8 (S100 calcium binding protein A8 (calgranulin A)): experiment (PMID 32690901)
- Stfa2l1 (stefin A2 like 1): experiment (PMID 32690901)

Cell Ontology: CL:0000775
Papers: Comparative analysis of cell lineage differentiation during hepatogenesis in humans and mice at the single-cell transcriptome level. Cell research 2020 (PMID 32690901)
